# hereditary spastic paraplegia 15

Organism: Xenopus tropicalis
Source: Alliance of Genome Resources disease annotations
Evidence codes: IEA electronic annotation

A hereditary spastic paraplegia that has material basis in mutation in the ZFYVE26 gene on chromosome 14q24.1.

Associated genes (1):
- zfyve26 (zinc finger FYVE-type containing 26): implicated via orthology, IEA based on Sptz (Dme), ZFYVE26 (Hsa), Zfyve26 (Mmu), zfyve26 (Dre)

Identifier: DOID:0110768
Synonyms: autosomal recessive spastic paraplegia 15; autosomal recessive spastic paraplegia type 15; hereditary spastic paraparesis type 15; Kjellin syndrome; recessive spastic paraplegia with retinal degeneration; spastic paraplegia 15
Parent terms: is a autosomal recessive disease; is a hereditary spastic paraplegia; is a retinal degeneration
